Organism: Mus musculus
Source: Rat Genome Database disease ontology annotations (part 1 of 2)
Evidence codes: IAGP association of genotype and phenotype; IMP mutant phenotype; ISO sequence orthology

Genes annotated directly (619):
- 1600014C10Rik: ISO from ClinVar PMID:23166001
- Aaas: ISO from ClinVar PMID:25741868
- Abcd4: ISO from ClinVar PMID:25741868
- Abl1: ISO from ClinVar PMID:25741868
- Acadsb: ISO from ClinVar PMID:25741868
- Ace: ISO from ClinVar PMID:25741868
- Aco2: ISO from ClinVar PMID:25741868
- Acox1: ISO from ClinVar PMID:25741868
- Acp5: ISO from ClinVar PMID:21217752
- Acsl4: ISO from ClinVar PMID:10854107
- Acta2: ISO from ClinVar PMID:15138499
- Actb: ISO from ClinVar PMID:25741868
- Adar: ISO from ClinVar PMID:25741868
- Adarb1: ISO from ClinVar PMID:25741868
- Add3: ISO from ClinVar PMID:25741868
- Adgrl2: IMP PMID:30340542
- Adnp: ISO from ClinVar PMID:24531329
- Aff2: ISO from ClinVar PMID:25741868
- Aff4: ISO from ClinVar PMID:25730767
- Afg2a: ISO from ClinVar PMID:25741868
- Afg3l2: ISO from ClinVar PMID:25741868
- Agt: ISO from ClinVar PMID:25741868
- Agtpbp1: ISO from ClinVar PMID:25741868
- Ahi1: ISO from ClinVar PMID:28492532
- Aldh18a1: ISO from ClinVar PMID:25741868
- Alg1: ISO from ClinVar PMID:17576681
- Alg13 (asparagine-linked glycosylation 13): ISO from ClinVar PMID:33734437
- Alg14: ISO from ClinVar PMID:25741868
- Alg3: ISO from ClinVar PMID:25741868
- Alg8: ISO from ClinVar PMID:23806237
- Als2: ISO from ClinVar PMID:25741868
- Alx4: ISO from ClinVar PMID:19692347
- Ampd2 (adenosine monophosphate deaminase 2): ISO from ClinVar PMID:25741868
- Ank1: ISO from ClinVar PMID:25741868
- Ankle2: ISO from ClinVar PMID:25259927
- Ankrd11: ISO from ClinVar PMID:21782149
- Ankrd17: ISO from ClinVar PMID:25741868
- Ap4m1: ISO from ClinVar PMID:24700674
- Ap4s1: ISO from ClinVar PMID:16199547
- Ar: ISO from ClinVar PMID:10359561
- Arcn1: ISO from ClinVar PMID:25741868
- Arf3: ISO from ClinVar PMID:25741868
- Arfgef1: ISO from ClinVar PMID:25741868
- Arfgef2: ISO from ClinVar PMID:25741868
- Arhgap1: ISO from ClinVar PMID:25741868
- Arhgef2 (Rho/Rac guanine nucleotide exchange factor 2): ISO from ClinVar PMID:25741868
- Arhgef9: ISO from ClinVar PMID:28492532
- Arid1a: ISO from ClinVar PMID:25741868
- Arid1b: ISO from ClinVar PMID:17576681
- Arl14ep: ISO from ClinVar PMID:25741868
- Arsa: ISO from ClinVar PMID:25741868
- Arv1: ISO from ClinVar PMID:25741868
- Arvcf: ISO from ClinVar PMID:25741868
- Arx: ISO from ClinVar PMID:25741868
- Ash1l: ISO from ClinVar PMID:25363760
- Aspm: IAGP from MouseDO; IMP PMID:20823249; ISO from ClinVar PMID:12355089 | treatment, ISO PMID:20823249
- Asxl1: ISO from ClinVar PMID:16412590
- Asxl3: ISO from ClinVar PMID:25131622
- Atl1: ISO from ClinVar PMID:19423133
- Atm (ataxia telangiectasia mutated): ISO from ClinVar PMID:19781682
- Atn1: ISO from ClinVar PMID:25741868
- Atp2b3: ISO from ClinVar PMID:25741868
- Atp6v1b1: ISO from ClinVar PMID:18368028
- Atp7a: ISO from ClinVar PMID:18414213
- Atp8a2: ISO from ClinVar PMID:28492532
- Atpaf2: ISO from ClinVar PMID:16199547
- Atr: ISO from ClinVar PMID:25741868
- Atrx: ISO from ClinVar PMID:10632111
- Auts2: ISO from ClinVar PMID:25205402
- Bap1: ISO from ClinVar PMID:25741868
- Bcap31 (B cell receptor associated protein 31): ISO from ClinVar PMID:10329713
- Bckdhb: ISO from ClinVar PMID:25741868
- Bckdk: ISO from ClinVar PMID:25741868
- Bcl11b: ISO from ClinVar PMID:25741868
- Bcorl1: ISO from ClinVar PMID:25741868
- Blm: ISO from ClinVar PMID:24728327
- Bmp4: ISO from ClinVar PMID:25741868
- Bptf: ISO from ClinVar PMID:25741868
- Brat1: ISO from ClinVar PMID:22279524
- Brca2: ISO from ClinVar PMID:11802209
- Brf1: ISO from ClinVar PMID:25561519
- Bub1b: ISO from CTD PMID:15475955
- Cacna1a (calcium channel, voltage-dependent, P/Q type, alpha 1A subunit): ISO from ClinVar PMID:10371528
- Cacna1d: ISO from ClinVar PMID:25741868
- Cacna1g: ISO from ClinVar PMID:28492532
- Camk2b: ISO from ClinVar PMID:29100089
- Camsap1: ISO from ClinVar PMID:25741868
- Capn15: ISO from ClinVar PMID:25741868
- Cars2: ISO from ClinVar PMID:25741868
- Cask: ISO from ClinVar PMID:18414213; ISO from CTD PMID:19165920
- Cbl: ISO from ClinVar PMID:25741868
- Cbs: ISO from ClinVar PMID:10363126
- Cc2d2a: ISO from ClinVar PMID:16199547
- Ccdc186: ISO from ClinVar PMID:33259146
- Ccdc88a: ISO from ClinVar PMID:25741868
- Cdc42bpb: ISO from ClinVar PMID:25741868
- Cdc45: ISO from ClinVar PMID:25741868
- Cdc6: ISO from ClinVar PMID:25741868
- Cdk13: ISO from ClinVar PMID:25741868
- Cdk19: ISO from ClinVar PMID:25741868
- Cdk5rap2: IAGP from MouseDO; ISO from ClinVar PMID:25741868; ISO PMID:26436113
- Cdkl2: ISO from ClinVar PMID:25741868
- Cdkl5: ISO from ClinVar PMID:21318334
- Cdon (cell adhesion associated, oncogene regulated): ISO from ClinVar PMID:25741868
- Cenpf: ISO from ClinVar PMID:25741868
- Cep290: ISO from ClinVar PMID:25741868
- Cep63: ISO from ClinVar; ISO from CTD PMID:21983783
- Cftr: ISO from ClinVar PMID:10719683
- Champ1: ISO from ClinVar PMID:25741868
- Chd2: ISO from ClinVar PMID:23708187
- Chd7 (chromodomain helicase DNA binding protein 7): ISO from ClinVar PMID:16169932
- Chrnb2: ISO from ClinVar PMID:25741868
- Cilk1: ISO from ClinVar PMID:25741868
- Cit: ISO PMID:10219263; ISO from ClinVar PMID:25741868
- Cited2: ISO from ClinVar PMID:25741868
- Clcn1: ISO from ClinVar PMID:23152584
- Clcn3: ISO from ClinVar PMID:25741868
- Clcn4: ISO from ClinVar PMID:25741868
- Cldn5: ISO from ClinVar PMID:25741868
- Clpp: ISO from ClinVar PMID:25741868
- Cltc: ISO from ClinVar PMID:25741868
- Cnksr2: ISO from ClinVar PMID:25223753
- Cntnap1: ISO from ClinVar PMID:25741868
- Cog1: ISO from ClinVar PMID:25741868
- Col4a1 (collagen, type IV, alpha 1): ISO from ClinVar PMID:25741868
- Col7a1: ISO from ClinVar PMID:12787275
- Col9a1: ISO from ClinVar PMID:28492532
- Comp (cartilage oligomeric matrix protein): ISO from ClinVar PMID:25741868
- Copb2: IAGP from MouseDO
- Coq4: ISO from ClinVar PMID:25658047
- Cpap: ISO from ClinVar PMID:15793586
- Cplane1: ISO from ClinVar PMID:25741868
- Cr2: ISO from ClinVar PMID:22035880
- Crebbp: ISO from ClinVar PMID:16757948
- Creld1: ISO from ClinVar PMID:25741868
- Csmd1: ISO from ClinVar PMID:25741868
- Csnk2a1 (casein kinase 2, alpha 1 polypeptide): ISO from ClinVar PMID:11574463
- Ctcf: ISO from ClinVar PMID:25741868
- Ctdp1: ISO from ClinVar PMID:14517542
- Ctnnb1: ISO from ClinVar PMID:23033978
- Ctsk: ISO from ClinVar PMID:10074491
- Cul3: ISO from ClinVar PMID:25741868
- Cul4b: ISO from ClinVar PMID:17236139
- Cyb5r3: ISO from ClinVar PMID:25741868
- Cyfip2: ISO from ClinVar PMID:21107423
- Cyp11b2: ISO from ClinVar PMID:12788848
- Dars2: ISO from ClinVar PMID:16199547
- Dctn2: ISO from ClinVar PMID:25741868
- Dcx (doublecortin): ISO from ClinVar PMID:11071144
- Ddx11: ISO from ClinVar PMID:25741868
- Ddx3x (DEAD box helicase 3, X-linked): ISO from ClinVar PMID:22722829
- Deaf1: ISO from ClinVar PMID:24668509
- Dennd5b: ISO from ClinVar PMID:25741868
- Des: ISO from ClinVar PMID:17325244
- Dhcr7: ISO from ClinVar PMID:10814720
- Dhx30: ISO from ClinVar PMID:25741868
- Diaph1: ISO from ClinVar PMID:25741868
- Dlat: ISO from ClinVar PMID:25741868
- Dmap1: ISO from ClinVar PMID:25741868
- Dmd: ISO from ClinVar PMID:15643612
- Dna2: ISO from ClinVar PMID:25741868
- Dnah14: ISO from ClinVar PMID:25741868
- Dnm1l (dynamin 1-like): ISO from CTD PMID:17460227; ISO from ClinVar PMID:20696759
- Dnmt3a: ISO from ClinVar PMID:25741868; ISO from CTD PMID:30478443
- Dock6: ISO from ClinVar PMID:25741868
- Dok7: ISO from ClinVar PMID:25741868
- Donson: ISO from ClinVar PMID:25741868; ISO from CTD PMID:28191891
- Dus1l: ISO from ClinVar PMID:25741868
- Dvl1: ISO from ClinVar PMID:25741868
- Dync1h1: ISO from ClinVar PMID:18466635; ISO from CTD PMID:23603762
- Dyrk1a (dual-specificity tyrosine phosphorylation regulated kinase 1a): ISO from ClinVar PMID:18414213
- Ears2: ISO from ClinVar PMID:22492562
- Ebf3: ISO from ClinVar PMID:25741868
- Echs1: ISO from ClinVar PMID:25741868
- Efl1: ISO from ClinVar PMID:25741868
- Eftud2: ISO from ClinVar PMID:24470203; ISO PMID:24470203
- Ehmt1: ISO from ClinVar PMID:15805155
- Eif2b1: ISO from ClinVar PMID:25741868
- Elac2: ISO from ClinVar PMID:25741868
- Emc1: ISO from ClinVar PMID:25741868
- Eng: ISO from ClinVar PMID:17576681
- Entpd8: ISO from ClinVar PMID:25741868
- Ep300 (E1A binding protein p300): ISO from ClinVar PMID:10700188; ISO from ClinVar PMID:15706485
- Ep400 (E1A binding protein p400): ISO from ClinVar PMID:25741868
- Epg5: ISO from ClinVar PMID:25741868
- Ercc4: ISO from ClinVar PMID:17183314
- Ercc6: ISO from CTD PMID:10739753
- Ercc8: ISO from ClinVar PMID:19894250
- Erf (Ets2 repressor factor): ISO from ClinVar PMID:25741868
- F8: ISO from ClinVar PMID:25741868
- Fam20c: ISO from ClinVar PMID:25741868
- Fance: ISO from ClinVar PMID:25741868
- Fars2: ISO from ClinVar PMID:25741868
- Fat4: ISO from ClinVar PMID:25741868
- Fcna: ISO from ClinVar PMID:25741868
- Fdxr: ISO from ClinVar PMID:25741868
- Fezf2: ISO from ClinVar PMID:25741868
- Fgf10: ISO from ClinVar PMID:25741868
- Fgf8: ISO from ClinVar PMID:25741868
- Fgfr2: ISO from ClinVar PMID:10067911
- Fgfrl1: ISO from ClinVar PMID:25741868
- Fh1 (fumarate hydratase 1): ISO from ClinVar PMID:25741868
- Flna: ISO from ClinVar PMID:28492532
- Flvcr1: ISO from ClinVar PMID:25741868
- Fmn2 (formin 2): ISO from ClinVar PMID:25741868
- Fn1: ISO from ClinVar PMID:25741868
- Foxg1: ISO from ClinVar PMID:1356269; ISO from CTD PMID:18627055
- Foxp1: ISO from ClinVar PMID:28492532
- Frem1: ISO from ClinVar PMID:25741868
- Frmd4a: ISO from ClinVar PMID:25741868
- Frmd5: ISO from ClinVar PMID:25741868
- Frmpd4: ISO from ClinVar PMID:25741868
- Gabbr2: ISO from ClinVar PMID:25741868
- Gabrb1: ISO from ClinVar PMID:25741868
- Gabrb2: ISO from ClinVar PMID:25741868
- Gabrb3: ISO from ClinVar PMID:28492532
- Gabrg2: ISO from ClinVar PMID:25741868
- Gata4: ISO from ClinVar PMID:18672102
- Gba1: ISO from ClinVar PMID:12595585
- Ghsr (growth hormone secretagogue receptor): ISO from ClinVar PMID:14715843
- Gja1: ISO from ClinVar PMID:28492532
- Gjb2: ISO from ClinVar PMID:10204859
- Gldc: ISO from ClinVar PMID:16601880
- Gli2: ISO from ClinVar PMID:25741868
- Gli3: ISO from ClinVar PMID:25741868
- Glra1 (glycine receptor, alpha 1 subunit): ISO from ClinVar PMID:24108130
- Gm24407: ISO from ClinVar PMID:25741868
- Gm25541: ISO from ClinVar PMID:25741868
- Gnai1: ISO from ClinVar PMID:25741868
- Gnb1 (guanine nucleotide binding protein (G protein), beta 1): ISO from ClinVar PMID:25741868
- Gria3: ISO from ClinVar PMID:20716669
- Gria4: ISO from ClinVar PMID:25741868
- Grid2 (glutamate receptor, ionotropic, delta 2): ISO from ClinVar PMID:25741868
- Grik2: ISO from ClinVar PMID:25741868
- Grin1: ISO from ClinVar PMID:25741868
- Grin2a: ISO from ClinVar PMID:25741868
- Grin2b (glutamate receptor, ionotropic, NMDA2B (epsilon 2)): ISO from ClinVar PMID:25741868
- Grm7 (glutamate receptor, metabotropic 7): ISO from ClinVar PMID:25741868
- Gys2: ISO from ClinVar PMID:28492532
- H1f4 (H1.4 linker histone, cluster member): ISO from ClinVar PMID:25741868
- H3f3a: ISO from ClinVar PMID:25741868
- H4c14: ISO from CTD PMID:28920961
- Hadhb: ISO from ClinVar PMID:25741868
- Hars1: ISO from ClinVar PMID:17576681
- Hdac2: ISO from ClinVar PMID:11302704
- Hdac4: ISO from ClinVar PMID:25741868
- Hdac8: ISO from ClinVar PMID:20301283
- Hesx1: ISO from ClinVar PMID:19093031
- Hprt1: ISO from ClinVar PMID:15571220
- Hspg2: ISO from ClinVar PMID:25741868
- Huwe1: ISO from ClinVar PMID:25741868
- Iars2: ISO from ClinVar PMID:25741868
- Iba57 (IBA57 iron-sulfur cluster assembly factor): ISO from ClinVar PMID:25741868
- Idh2: ISO from ClinVar PMID:20171147
- Ifih1: ISO from ClinVar PMID:24686847
- Ift122 (intraflagellar transport 122): ISO from ClinVar PMID:25741868
- Ift172: ISO from ClinVar PMID:25741868
- Ift74: ISO from ClinVar PMID:25741868
- Igf1: ISO PMID:20668042
- Igf1r: ISO from ClinVar PMID:22309212
- Ighmbp2: ISO from ClinVar PMID:23566544
- Il1rapl1: ISO from ClinVar PMID:25741868
- Inpp5k: ISO from ClinVar PMID:25741868
- Iqsec2: ISO from ClinVar PMID:21686261
- Itgb6: ISO from ClinVar PMID:25741868
- Itpr1: ISO from ClinVar PMID:12824425
- Itsn1: ISO from ClinVar PMID:25741868
- Jarid2: ISO from ClinVar PMID:25741868
- Kansl1: ISO from ClinVar PMID:20301783
- Kat6a (K(lysine) acetyltransferase 6A): ISO from ClinVar PMID:17374998
- Kcna2: ISO from ClinVar PMID:25741868
- Kcnj10: ISO from ClinVar PMID:24378235
- Kcnj2: ISO from ClinVar PMID:16217063
- Kcnma1: ISO from ClinVar PMID:25741868
- Kcnq2: ISO from ClinVar PMID:23934111
- Kcnq3: ISO from ClinVar PMID:28492532
- Kcnt1: ISO from ClinVar PMID:25741868
- Kcnv2: ISO from ClinVar PMID:17896311
- Kdm3b: ISO from ClinVar PMID:25741868
- Kdm5c: ISO from ClinVar PMID:25666439
- Kdm6a: ISO from ClinVar PMID:23076834
- Kif11: ISO from ClinVar PMID:22284827
- Kif14: ISO from ClinVar PMID:25741868
- Kif1a: ISO from ClinVar PMID:25265257
- Kif20b: IAGP from MouseDO
- Kif23: ISO from ClinVar PMID:26539891
- Kif2a: ISO from CTD PMID:23603762; ISO from ClinVar PMID:25741868
- Kif5c: ISO from CTD PMID:23603762
- Kifbp: ISO from CTD PMID:15883926
- Klhl15: ISO from ClinVar PMID:25741868
- Klhl7: ISO from ClinVar PMID:25741868
- Kmt2a: ISO from ClinVar PMID:22795537
- Kmt2b: ISO from ClinVar PMID:25741868
- Kmt2c: ISO from ClinVar PMID:25741868
- Kmt2d: ISO from ClinVar PMID:25741868
- Kmt2e: ISO from ClinVar PMID:25741868
- Knl1: ISO from ClinVar PMID:25741868
- Kntc1: ISO from ClinVar PMID:25741868
- Kras (Kras proto-oncogene, GTPase): ISO from ClinVar PMID:25741868
- Krit1: ISO from ClinVar PMID:25741868
- Kynu: ISO from ClinVar PMID:25741868
- L1cam: ISO from ClinVar PMID:10797421
- Larp7: ISO from ClinVar PMID:25741868
- Lemd2: ISO from ClinVar PMID:25741868
- Lig3: ISO from ClinVar PMID:25741868
- Lig4: ISO from ClinVar PMID:11779494
- Lins1 (lines homolog 1): ISO from ClinVar PMID:25741868
- Lmbrd2: ISO from ClinVar PMID:25741868
- Lmnb1: ISO from ClinVar PMID:25741868
- Lmnb2: ISO from ClinVar PMID:25741868
- Lonp1: ISO from ClinVar PMID:25741868
- Lrp5: ISO from ClinVar PMID:25741868
- Lrp6: ISO from ClinVar PMID:25741868
- Lrpprc: ISO from ClinVar PMID:25741868
- Lrrc8a: ISO from ClinVar PMID:25741868
- Lztr1: ISO from ClinVar PMID:24362817
- Macf1: ISO from ClinVar PMID:25741868
- Map1b: ISO from ClinVar PMID:25741868
- Map2k2: ISO from ClinVar PMID:17366577
- Map3k12: ISO from ClinVar PMID:25741868
- Map3k7: ISO from ClinVar PMID:25741868
- Mapk1: ISO from ClinVar PMID:25741868
- Masp1 (MBL associated serine protease 1): ISO from ClinVar PMID:25741868
- Mast1 (microtubule associated serine/threonine kinase 1): ISO from ClinVar PMID:25741868
- Mau2: ISO from ClinVar PMID:25741868
- Mbd5: ISO from ClinVar PMID:25741868
- Mbtps2: ISO from ClinVar PMID:25741868
- Mcm4: ISO from ClinVar PMID:25741868
- Mcph1: IAGP from MouseDO; IMP PMID:23683352; ISO PMID:12046007; 1 more
- Mcub: ISO from ClinVar PMID:25741868
- Mecp2: ISO from ClinVar PMID:10508514
- Med12: ISO from ClinVar PMID:25741868
- Med13: ISO from ClinVar PMID:25741868
- Med13l: ISO from ClinVar PMID:25741868
- Med23: ISO from ClinVar PMID:25741868
- Med27: ISO from ClinVar PMID:25741868
- Med29: ISO from ClinVar PMID:25741868
- Megf10: ISO from ClinVar PMID:25741868
- Mfsd2a: ISO from ClinVar PMID:25741868; ISO from CTD PMID:26005865
- Mfsd8: ISO from ClinVar PMID:25741868
- Mid1: ISO from ClinVar PMID:25741868
- Mipep: ISO from ClinVar PMID:25741868
- Mir17hg: ISO from CTD PMID:21892160; ISO from ClinVar PMID:21892160
- Mks1: ISO from ClinVar PMID:16415886
- Mmaa: ISO from ClinVar PMID:25741868
- Mmachc: ISO from ClinVar PMID:16311595
- Mocs1: ISO from ClinVar PMID:11891227
- Morc2a (microrchidia 2A): ISO from ClinVar PMID:25741868
- mt-Nd5: ISO from ClinVar PMID:28027978
- mt-Rnr2 (16S rRNA, mitochondrial): ISO from ClinVar PMID:25741868
- Mtfmt: ISO from ClinVar PMID:21907147
- Mthfr: ISO from ClinVar PMID:25741868
- Mtor: ISO from ClinVar PMID:28492532
- Mtr: ISO from ClinVar PMID:25741868
- Mvk: ISO from ClinVar PMID:11313769
- Mycn: ISO from ClinVar PMID:15821734
- Myo7a: ISO from ClinVar PMID:25741868
- Myt1l: ISO from ClinVar PMID:25741868
- Naa10: ISO from ClinVar PMID:25099252
- Naa15: ISO from ClinVar PMID:25741868
- Nacc1: ISO from ClinVar PMID:25741868
- Nalcn: ISO from ClinVar PMID:25683120
- Nars1: ISO from ClinVar PMID:25741868
- Nars2 (asparaginyl-tRNA synthetase 2 (mitochondrial)(putative)): ISO from ClinVar PMID:25807530
- Nat8l: ISO from ClinVar PMID:25741868
- Neb: ISO from ClinVar PMID:25741868
- Nexmif: ISO from ClinVar PMID:25741868
- Nf1: ISO from ClinVar PMID:10677298
- Ngly1: ISO from ClinVar PMID:16199547
- Nhej1: ISO from ClinVar PMID:16439204
- Nipbl (NIPBL cohesin loading factor): ISO from ClinVar PMID:15146186
- Nono: ISO from ClinVar PMID:25741868
- Notch2: ISO from ClinVar PMID:19445024
- Npas4: ISO from ClinVar PMID:25741868
- Nptn: ISO from ClinVar PMID:25741868
- Nsd1: ISO PMID:23599694; ISO from ClinVar PMID:25741868
- Nsd2: ISO from ClinVar PMID:25741868
- Nsun2: ISO from ClinVar PMID:17576681
- Ntrk1: ISO from ClinVar PMID:10982191
- Nuf2: ISO from ClinVar PMID:25741868
- Nup107: ISO from ClinVar PMID:25558065
- Nup188: ISO from ClinVar PMID:25741868
- Nus1: ISO from ClinVar PMID:24824130; ISO from ClinVar PMID:25741868
- Nusap1: ISO from ClinVar PMID:25741868
- Ogt: ISO from ClinVar PMID:25741868
- Opa1: ISO from ClinVar PMID:17722006
- Orc1: ISO from CTD PMID:21358633
- Osgep: ISO from ClinVar PMID:25741868
- Otc: ISO from ClinVar PMID:25741868
- Otx2: ISO from ClinVar PMID:19965921
- Padi3: ISO from ClinVar PMID:25741868
- Pafah1b1: ISO from ClinVar PMID:10441340
- Pak3: ISO from ClinVar PMID:25741868
- Pax3: ISO from ClinVar PMID:25741868
- Pcgf2: ISO from ClinVar PMID:25533962
- Pclo (piccolo (presynaptic cytomatrix protein)): ISO from ClinVar PMID:25741868
- Pcnt: ISO from ClinVar PMID:25741868
- Pdgfrb: ISO from ClinVar PMID:25741868
- Pdha1: ISO from ClinVar PMID:10679936
- Pex16: ISO from ClinVar PMID:25741868
- Pex5: ISO from ClinVar PMID:25741868
- Pex6: ISO from ClinVar PMID:15542397
- Pex7: ISO from ClinVar PMID:25741868
- Pgap2: ISO from ClinVar PMID:25741868
- Pgap3: ISO from ClinVar PMID:25741868
- Phf21a: ISO from ClinVar PMID:25741868
- Phip (pleckstrin homology domain interacting protein): ISO from ClinVar PMID:25741868
- Pigo: ISO from ClinVar PMID:22683086
- Pla2g6: ISO from ClinVar PMID:32581362
- Plaa: ISO from ClinVar PMID:16199547
- Plcb4: ISO from ClinVar PMID:25741868

Disease: microcephaly
A congenital nervous system abnormality that is characterized by a significantly smaller than normal head in infants.
Identifier: DOID:10907
Synonyms: Congenital microcephaly; Microcephalies; microcephalus; microencephaly; Severe Congenital Microcephalies; Severe Congenital Microcephaly
Parent terms: is a congenital nervous system abnormality; is a Malformations of Cortical Development, Group I; is a Craniofacial Abnormalities
Child terms with annotated genes: pseudo-TORCH syndrome 1 (1); PHGDH deficiency (1); PSAT deficiency (1); neurodevelopmental disorder with microcephaly, absent speech, and hypotonia (1); Warburg micro syndrome (4); porencephaly (3); microcephaly with or without chorioretinopathy, lymphedema, or mental retardation (1); Feingold syndrome (1); Mowat-Wilson syndrome (2); MEHMO syndrome (1); syndromic X-linked intellectual disability Najm type (1); Christianson syndrome (9); severe combined immunodeficiency 124 (1); Seckel syndrome 1 (3); Seckel syndrome 4 (1); Seckel syndrome 2 (2); Arboleda-Tham syndrome (3); primary microcephaly (90); Zaki syndrome (1); spastic tetraplegia, thin corpus callosum, and progressive microcephaly (1); neurodevelopmental disorder with microcephaly, ataxia, and seizures (1); Li-Takada-Miyake syndrome (1); neurodevelopmental disorder with ataxia and brain abnormalities (1); neurodevelopmental disorder with dysmorphic facies, brain anomalies, and seizures (1); microcephaly, epilepsy, and diabetes syndrome (3); neurodevelopmental disorder with microcephaly, cortical malformations, and spasticity (1); Neu-Laxova syndrome 1 (2); mandibulofacial dysostosis, Guion-Almeida type (1); microcephaly, seizures, and developmental delay (2); spondyloepimetaphyseal dysplasia, Genevieve-type (1); mosaic variegated aneuploidy syndrome (7); Galloway-Mowat syndrome (12); microcephaly, growth deficiency, seizures, and brain malformations (1); neurodevelopmental disorder with microcephaly, cataracts, and renal abnormalities (1); intellectual developmental disorder with abnormal behavior, microcephaly, and short stature (1); complex cortical dysplasia with other brain malformations 15 (1); microcephaly-micromelia syndrome (1); Stromme syndrome (1); infantile cerebral and cerebellar atrophy with postnatal progressive microcephaly (1); Kaufman oculocerebrofacial syndrome (1); Cohen syndrome (2); cleft palate, cardiac defects, and intellectual disability (1); syndromic microphthalmia 13 (1); linear skin defects with multiple congenital anomalies 2 (1); CK syndrome (1); Filippi syndrome (1); lissencephaly 3 (4); lissencephaly 4 (2); lissencephaly 6 (1); NEURODEGENERATION, CHILDHOOD-ONSET, WITH PROGRESSIVE MICROCEPHALY (1); NEURODEVELOPMENTAL DISORDER WITH MICROCEPHALY, SEIZURES, AND NEONATAL CHOLESTASIS (1); Neurodevelopmental Disorder with Microcephaly, Epilepsy, and Hypomyelination (1); Raine Syndrome (1); Tsukahara Syndrome (1); neurodevelopmental disorder with microcephaly, arthrogryposis, and structural brain anomalies (6); Nabais Sa-de Vries Syndrome, Type 1 (1); Hoyeraal-Hreidarsson Syndrome (5); FETAL AKINESIA, RESPIRATORY INSUFFICIENCY, MICROCEPHALY, POLYMICROGYRIA, AND DYSMORPHIC FACIES (1); Wiedemann-Steiner syndrome (5); Asparagine Synthetase Deficiency (2)
